GOMF_RRNA_ADENINE_METHYLTRANSFERASE_ACTIVITY
Mus musculus, MSigDB 2026.2.Mm, GO molecular function

rRNA (adenine) methyltransferase activity

Exact source: GO:0016433

Members (6):
Dimt1 Mettl5 Rrp8 Tfb1m Tfb2m Zcchc4
